Organism: Caenorhabditis elegans
Source: Alliance of Genome Resources disease annotations
Evidence codes: IEA electronic annotation

Associated genes (1):
- ile-1 (L-type lectin-like domain-containing protein): implicated via orthology, IEA based on LMAN1 (Hsa)

Disease: factor XIII deficiency
A blood coagulation disease that is characterized by easy bleeding, has symptom prolonged umbilical cord bleeding, epistaxis, bleeding of the gums, menorrhagia, recurrent miscarriages, abnormal scar formation and wound healing, and hemarthrosis, and has material basis in autosomal recessive inheritance of mutation of the F13A1 or F13B gene, which encodes Factor XIII, formally known as fibrin stabilizing factor.
Identifier: DOID:2211
Synonyms: F13B-RELATED CONDITION; Factor XIII Deficiencies; factor XIII deficiency disease; hereditary factor XIII deficiency disease; Laki-Lorand factor deficiency
Parent terms: is a autosomal recessive disease; is a hemorrhagic disease; is a Inherited Blood Coagulation Disease; is a Coagulation Protein Disorders
